# STAT1 (mouse)

Organism: Mus musculus
Source: Enrichr library TRANSFAC and JASPAR PWMs
Set type: genes with a predicted binding motif of a transcription factor near the promoter
Resource: http://jaspar.genereg.net/html/DOWNLOAD/

Genes (68):
2310002L09Rik, Acp1, Ankrd34b, Arhgap32, Asb15, B4galnt2, BC100530, Casp4, Cavin2, Cbx5, Ccl2, Cebpd, Cfb, Cntd1, Coa3, Cxcl10, Dnajc27, Dync1i1, E330034G19Rik, Elob, Gm12185, Gm4736, Hamp, Hamp2, Irf8,
Irgm2, Klf4, Klrc2, Klrc3, Lhfpl1, Lpl, Ly6g6c, Lyg1, Msantd1, Nos2, Opa3, Or12j4, Or2d2, Or2d2b, Or2n1c, Or4g17, Or52r1, Or56b1b, Or6b9, Or6z1, Or8d23, Phyhip, Prb1c, Psmb9, Rbl1,
Rhbdd1, Rnf225, Rrp15, Slc14a2, Spmip3, Stfa1, Taar9, Tap1, Tescl, Tgtp1, Tgtp2, Tnik, Tpcn2, Trpv1, Ttc9, Vmn1r76, Zfp420, Zmynd10
